Organism: Homo sapiens
Source: ChEA3 tissue library, brain
Content: genes co-expressed with the factor in samples of this tissue

Co-expressed genes (300):
RP11-710E1.1, RP5-874C20.8, CIAO2AP2, SKOR1, FABP6, AC025263.3, UNCX, MPIG6B, KB-1433G4.1, RP11-564P9.1, KRT18P52, MAB21L2, CST8, RP11-355B11.1, C2orf69P3, GLULP6, ZFP1, SNRPCP4, RP5-875H3.2, RP5-827C21.1, RP11-74E24.2, RTP1, RP11-122C5.2, OR2X1P, PAX2,
OSBPL9P2, RP11-341D18.5, AKIRIN1P2, RP11-690I21.1, RP11-561N12.2, RP11-95J11.1, KMT2E, LCA5, RP11-161H23.10, RP11-486M3.3, RP11-126O22.2, PLPPR5, MED13, ZRSR2, ZNF254, SIGLEC27P, RP11-694I15.7, RCBTB2P1, RP11-959F10.6, NSFP1, C19orf67, RPL21P17, GCSHP2, RAP2B, CCDC171,
RP11-241I20.1, CHMP4BP1, CCER2, MBD5, RPS26P2, SPRED3, ZNF74, RP11-573M3.3, KIAA0753, DCP2, RP3-343K2.4, MTSS1, H3-4, SNX13, ONECUT2, HMGB1P25, TLE1P1, SNX14, OR8D1, U82671.8, GOLM2P1, RP11-767L7.2, UBE3A, CABS1, CHD6,
TMEM190, SEPTIN7, NRBF2P2, AHCTF1, ASXL2, SETDB2, ZNF829, RP11-348H3.2, CCDC88A, LRRTM3, EIF4B, MANSC1, DUSP11, CTB-187L3.1, KRT19P2, GPR171, EPRS1, SHROOM2, NDUFA5P12, SDHAP1, TRIM52, KPNA5, ZRANB2, CEP97, DOCK7,
ONECUT3, EDARADD, CTD-3193K9.1, CTD-2377D24.2, RP11-111F16.2, TAF9, RP11-477J21.2, TFPI, CYP3A7, RSPRY1, PLEKHH2, ZNF879, FP325317.1, DCUN1D2, PTGES3L, SDCBP, AC012354.8, AC007563.4, TUBA3D, YTHDF1P1, ZFRP1, DPY19L2P2, RSL24D1P9, HNRNPA1P58, FIMP1,
ZNF397, MYL6BP1, CIBAR1P2, SOS2, MEIS2, RLIMP2, DUSP5P1, RFLNA, ARID4A, EBF3, DAPK1, RP11-10G12.2, RAD54L2, CHP1, SNX29P1, NEU3, FBXO11, C2CD5, GOLGA5P1, PTPN20CP, MYRFL, AC026954.6, C9, SAMTOR, HECTD1,
GRIP1, HCN4, BAZ2B, KDM4A, RP11-392A14.9, GRIK3, MAFB, CELA2B, TMEM78, AC000374.1, RP4-595K12.2, USP9Y, AC156455.2, KLHL7, PSPHP1, KMT5B, RPL36AP43, ZNF671, FNDC5, FKTN, SECISBP2, H2AZP5, RP4-814D15.1, LEAP2, ZNF607,
KRR1, RP11-512F24.1, MBLAC2, FBXL4, RP11-203I2.2, PGLYRP1, MED28P7, DDX6, RP11-1396O13.2, CCDC82, HNRNPUP1, RUFY2, FNBP1L, DUX4L26, KIF20B, RBM12, PELI2, DNAJB5, PAK2, NARS2, MATN2, RP11-115C21.4, GALK2, PLCD1, BNIP3P8,
MTF2, IRF1, TMEM181, CTD-2062A1.2, RHOQ, MCTP2, RP11-505K9.3, CCDC30, HSPD1P9, RP11-109M19.4, FAM156A, RAB2B, RFX3, FBXL7, CTD-2022H16.1, KRT18P14, FAM47E-STBD1, POLR2B, RP11-452D12.1, NSD3, SEC23IP, VN1R81P, CTD-2207O23.3, HSPE1P3, VAV3,
CD302, LDHAL6EP, PPP2R5E, RP11-274B18.3, CATSPERD, GEMIN5, USP17L23, NFYB, C6orf58, MAGEL2, BDP1, RP11-474D14.2, PPP1R12A, CTD-2026G22.1, LRIG2, SEL1L3, RP5-1115A15.2, WDR41, ALKBH3, UBLCP1, COPB1, UBA6, EXOC5, FER, HNMT,
DPF3, MTND2P29, TASP1, RIMKLB, HACL1, KDM2A, RDH14, CH17-53B9.4, MDGA2, RP11-429A20.2, TAF9B, RNMT, MAB21L3, MARK1, RAB3D, CPEB4, AC021106.1, EHBP1, PCDHA10, CCDC112, ZNF841, PNISR, SPOP, DYNC1LI1, AKT3,
RP3-415N12.1, CCDC191, S100PBP, PIK3CB, TMEM87B, HTATSF1, ZNF721, SPAG9, AC068831.17, SPTLC1, PAIP1, NLN, ZNF697, NFIL3, GNAI3, HOMER1, STK33, CATSPERQ, COMMD3-BMI1, RPAP2, N4BP2L2, RP11-504P24.3, ZNF367, PDS5A, SH3BP4

Transcription factor: ZNF182 (zinc finger protein 182)
